Organism: Homo sapiens
Source: Human Phenotype Ontology gene annotations

Genes with this phenotype in their diseases (90):
- CHMP1A (charged multivesicular body protein 1A): pontocerebellar hypoplasia type 8 (OMIM:614961, 1/6)
- ASNS (asparagine synthetase (glutamine-hydrolyzing)): congenital microcephaly - severe encephalopathy - progressive cerebral atrophy syndrome (OMIM:615574, 1/1)
- DYNC1I2 (dynein cytoplasmic 1 intermediate chain 2): neurodevelopmental disorder with microcephaly and structural brain anomalies (OMIM:618492)
- TMEM67 (transmembrane protein 67): Joubert syndrome 6 (OMIM:610688, 2/5)
- BLTP1 (bridge-like lipid transfer protein family member 1): Alkuraya-Kucinskas syndrome (OMIM:617822)
- CTNNA2 (catenin alpha 2): cortical dysplasia, complex, with other brain malformations 9 (OMIM:618174, 1/7)
- PDHB (pyruvate dehydrogenase E1 subunit beta): Pyruvate dehydrogenase E1-beta deficiency (ORPHA:255138, occasional)
- TUBA1A (tubulin alpha 1a): lissencephaly due to TUBA1A mutation (OMIM:611603, 6/8); Lissencephaly due to TUBA1A mutation (ORPHA:171680, frequent)
- PRDM13 (PR/SET domain 13): pontocerebellar hypoplasia, IIA 17 (OMIM:619909, 6/8)
- SEPSECS (Sep (O-phosphoserine) tRNA:Sec (selenocysteine) tRNA synthase): Pontocerebellar hypoplasia type 2 (ORPHA:2524, frequent)
- TMEM216 (transmembrane protein 216): Joubert syndrome 2 (OMIM:608091)
- WDR73 (WD repeat domain 73): Galloway-Mowat syndrome 1 (OMIM:251300)
- TMX2 (thioredoxin related transmembrane protein 2): neurodevelopmental disorder with microcephaly, cortical malformations, and spasticity (OMIM:618730, 3/6)
- CDC40 (cell division cycle 40): pontocerebellar hypoplasia, type 15 (OMIM:619302, 9/9)
- LAMB1 (laminin subunit beta 1): cobblestone lissencephaly without muscular or ocular involvement (OMIM:615191, 4/4); Cobblestone lissencephaly without muscular or ocular involvement (ORPHA:352682, frequent)
- TSEN2 (tRNA splicing endonuclease subunit 2): pontocerebellar hypoplasia type 2B (OMIM:612389, 1/1); Pontocerebellar hypoplasia type 2 (ORPHA:2524, frequent)
- MED17 (mediator complex subunit 17): infantile cerebral and cerebellar atrophy with postnatal progressive microcephaly (OMIM:613668, 5/5)
- CRNKL1 (crooked neck pre-mRNA splicing factor 1): progressive microcephaly with simplified gyral pattern and cerebellar hypoplasia (OMIM:621436, 2/2)
- PYCR2 (pyrroline-5-carboxylate reductase 2): PYCR2-related microcephaly-progressive leukoencephalopathy (ORPHA:481152, occasional); leukodystrophy, hypomyelinating, 10 (OMIM:616420, 4/4)
- MACF1 (microtubule actin crosslinking factor 1): lissencephaly 9 with complex brainstem malformation (OMIM:618325, 8/9)
- POMGNT1 (protein O-linked mannose N-acetylglucosaminyltransferase 1 (beta 1,2-)): muscular dystrophy-dystroglycanopathy (congenital with brain and eye anomalies), type A3 (OMIM:253280); Congenital muscular dystrophy with cerebellar involvement (ORPHA:370959, frequent)
- PPIL1 (peptidylprolyl isomerase like 1): pontocerebellar hypoplasia, type 14 (OMIM:619301, 9/9)
- NDE1 (nudE neurodevelopment protein 1): NDE1-related microhydranencephaly (OMIM:605013, 2/2)
- TMEM237 (transmembrane protein 237): Joubert syndrome 14 (OMIM:614424, 1/19)
- TSEN34 (tRNA splicing endonuclease subunit 34): Pontocerebellar hypoplasia type 2 (ORPHA:2524, frequent)
- PIEZO2 (piezo type mechanosensitive ion channel component 2): Marden-Walker syndrome (OMIM:248700)
- NFIX (nuclear factor I X): Malan overgrowth syndrome (ORPHA:420179, occasional)
- USP9X (ubiquitin specific peptidase 9 X-linked): X-linked female restricted facial dysmorphism-short stature-choanal atresia-intellectual disability (ORPHA:480880, occasional)
- KIFBP (kinesin family binding protein): Goldberg-Shprintzen syndrome (OMIM:609460)
- CRPPA (CDP-L-ribitol pyrophosphorylase A): muscular dystrophy-dystroglycanopathy (congenital with brain and eye anomalies), type A, 7 (OMIM:614643, 3/6)
- PPP1R15B (protein phosphatase 1 regulatory subunit 15B): microcephaly, short stature, and impaired glucose metabolism 2 (OMIM:616817, occasional); Primary microcephaly-mild intellectual disability-young-onset diabetes syndrome (ORPHA:391408, occasional)
- AHDC1 (AT-hook DNA binding motif containing 1): AHDC1-related intellectual disability - obstructive sleep apnea - mild dysmorphism syndrome (OMIM:615829, 1/7)
- RAB11B (RAB11B, member RAS oncogene family): neurodevelopmental disorder with ataxic gait, absent speech, and decreased cortical white matter (OMIM:617807, 3/3)
- B4GAT1 (beta-1,4-glucuronyltransferase 1): muscular dystrophy-dystroglycanopathy (congenital with brain and eye anomalies), type A13 (OMIM:615287, 1/4)
- EXOC7 (exocyst complex component 7): neurodevelopmental disorder with seizures and brain atrophy (OMIM:619072)
- LARGE1 (LARGE xylosyl- and glucuronyltransferase 1): muscular dystrophy-dystroglycanopathy (congenital with brain and eye anomalies), type A1 (OMIM:236670, 1/1); muscular dystrophy-dystroglycanopathy type B6 (OMIM:608840)
- GMPPB (GDP-mannose pyrophosphorylase B): Congenital muscular dystrophy with cerebellar involvement (ORPHA:370959, frequent)
- PTCH1 (patched 1): holoprosencephaly 7 (OMIM:610828, 1/4)
- SMPD4 (sphingomyelin phosphodiesterase 4): neurodevelopmental disorder with microcephaly, arthrogryposis, and structural brain anomalies (OMIM:618622, 3/20)
- MYH3 (myosin heavy chain 3): Freeman-Sheldon syndrome (OMIM:193700)
- MTRR (5-methyltetrahydrofolate-homocysteine methyltransferase reductase): Methylcobalamin deficiency type cblE (ORPHA:2169, occasional)
- PCLO (piccolo presynaptic cytomatrix protein): pontocerebellar hypoplasia type 3 (OMIM:608027)
- POMK (protein O-mannose kinase): muscular dystrophy-dystroglycanopathy (congenital with brain and eye anomalies), type a, 12 (OMIM:615249, occasional); Congenital muscular dystrophy with cerebellar involvement (ORPHA:370959, frequent)
- KIAA0586 (KIAA0586): short-rib thoracic dysplasia 14 with polydactyly (OMIM:616546, 2/8)
- FLVCR2 (FLVCR choline and putative heme transporter 2): proliferative vasculopathy and hydranencephaly-hydrocephaly syndrome (OMIM:225790, 2/7)
- RPGRIP1L (RPGRIP1 like): Joubert syndrome 7 (OMIM:611560)
- DYRK1A (dual specificity tyrosine phosphorylation regulated kinase 1A): DYRK1A-related intellectual disability syndrome due to 21q22.13q22.2 microdeletion (ORPHA:268261, frequent)
- CSPP1 (centrosome and spindle pole associated protein 1): Joubert syndrome 21 (OMIM:615636)
- RAC1 (Rac family small GTPase 1): intellectual developmental disorder, autosomal dominant 48 (OMIM:617751, 2/6); Microcephaly-corpus callosum and cerebellar vermis hypoplasia-facial dysmorphism-intellectual disability syndrome (ORPHA:500159, occasional)
- CEP55 (centrosomal protein 55): multinucleated neurons-anhydramnios-renal dysplasia-cerebellar hypoplasia-hydranencephaly syndrome (OMIM:236500)
- TUBA8 (tubulin alpha 8): Polymicrogyria with optic nerve hypoplasia (ORPHA:250972, occasional)
- BRF1 (BRF1 general transcription factor IIIB subunit): Cerebellar-facial-dental syndrome (ORPHA:444072, occasional)
- ASXL1 (ASXL transcriptional regulator 1): Bohring-Opitz syndrome (OMIM:605039)
- TRMT10A (tRNA methyltransferase 10A): Primary microcephaly-mild intellectual disability-young-onset diabetes syndrome (ORPHA:391408, occasional)
- EN1 (engrailed homeobox 1): ENDOVE SYNDROME, LIMB-BRAIN TYPE (OMIM:619218, 1/1)
- FKTN (fukutin): muscular dystrophy-dystroglycanopathy (congenital with brain and eye anomalies), type A1 (OMIM:236670, 1/1); muscular dystrophy-dystroglycanopathy (congenital with brain and eye anomalies), type A, 4 (OMIM:253800)
- TOE1 (target of EGR1, exonuclease): pontocerebellar hypoplasia type 7 (OMIM:614969, 10/10); Pontocerebellar hypoplasia type 7 (ORPHA:284339, frequent)
- INPP4A (inositol polyphosphate-4-phosphatase type I A): neurodevelopmental disorder with growth impairment, quadriparesis, and poor or absent speech (OMIM:621354, 1/6)
- DYNC1H1 (dynein cytoplasmic 1 heavy chain 1): cortical dysplasia, complex, with other brain malformations 13 (OMIM:614563, 2/11)
- INPP5E (inositol polyphosphate-5-phosphatase E): Joubert syndrome 1 (OMIM:213300)
- COASY (Coenzyme A synthase): pontocerebellar hypoplasia, type 12 (OMIM:618266, 3/4)
- POMT2 (protein O-mannosyltransferase 2): muscular dystrophy-dystroglycanopathy (congenital with brain and eye anomalies), type A1 (OMIM:236670, 1/1); Congenital muscular dystrophy with cerebellar involvement (ORPHA:370959, frequent); muscular dystrophy-dystroglycanopathy (congenital with brain and eye anomalies), type A2 (OMIM:613150)
- MFSD2A (MFSD2 lysolipid transporter A, lysophospholipid): microcephaly 15, primary, autosomal recessive (OMIM:616486, 3/3)
- NSRP1 (nuclear speckle splicing regulatory protein 1): neurodevelopmental disorder with spasticity, seizures, and brain abnormalities (OMIM:620001, 1/4)
- TUBB3 (tubulin beta 3 class III): complex cortical dysplasia with other brain malformations 1 (OMIM:614039, 8/9); Cortical dysgenesis with pontocerebellar hypoplasia due to TUBB3 mutation (ORPHA:300570, frequent)
- CASK (calcium/calmodulin dependent serine protein kinase): syndromic X-linked intellectual disability Najm type (OMIM:300749, 5/5)
- VLDLR (very low density lipoprotein receptor): cerebellar ataxia, impaired intellectual development, and dysequilibrium syndrome 1 (OMIM:224050)
- POMT1 (protein O-mannosyltransferase 1): muscular dystrophy-dystroglycanopathy (congenital with brain and eye anomalies), type A1 (OMIM:236670, 1/1); Congenital muscular dystrophy with cerebellar involvement (ORPHA:370959, frequent); muscular dystrophy-dystroglycanopathy (congenital with impaired intellectual development), type B, 1 (OMIM:613155, 2/2)
- MAST1 (microtubule associated serine/threonine kinase 1): mega-corpus-callosum syndrome with cerebellar hypoplasia and cortical malformations (OMIM:618273, 4/6)
- MYMK (myomaker, myoblast fusion factor): Carey-Fineman-Ziter syndrome 1 (OMIM:254940)
- B3GALNT2 (beta-1,3-N-acetylgalactosaminyltransferase 2): muscular dystrophy-dystroglycanopathy (congenital with brain and eye anomalies), type a, 11 (OMIM:615181, 1/7)
- FKRP (fukutin related protein): muscular dystrophy-dystroglycanopathy (congenital with brain and eye anomalies), type A1 (OMIM:236670, 1/1); Congenital muscular dystrophy with cerebellar involvement (ORPHA:370959, frequent); muscular dystrophy-dystroglycanopathy (congenital with brain and eye anomalies), type A5 (OMIM:613153, 1/1)
- PAFAH1B1 (platelet activating factor acetylhydrolase 1b regulatory subunit 1): lissencephaly due to LIS1 mutation (OMIM:607432)
- POGZ (pogo transposable element derived with ZNF domain): intellectual disability-microcephaly-strabismus-behavioral abnormalities syndrome (OMIM:616364, 3/9)
- TSEN54 (tRNA splicing endonuclease subunit 54): pontocerebellar hypoplasia type 4 (OMIM:225753); Pontocerebellar hypoplasia type 4 (ORPHA:166063, frequent); Pontocerebellar hypoplasia type 2 (ORPHA:2524, frequent)
- COL3A1 (collagen type III alpha 1 chain): polymicrogyria with or without vascular-type Ehlers-Danlos syndrome (OMIM:618343)
- TUBB (tubulin beta class I): complex cortical dysplasia with other brain malformations 6 (OMIM:615771, 2/3)
- WARS2 (tryptophanyl tRNA synthetase 2, mitochondrial): WARS2-related combined oxidative phosphorylation defect (ORPHA:572798, occasional)
- TMTC3 (transmembrane O-mannosyltransferase targeting cadherins 3): lissencephaly 8 (OMIM:617255, 6/9); Cobblestone lissencephaly without muscular or ocular involvement (ORPHA:352682, frequent)
- TSEN15 (tRNA splicing endonuclease subunit 15): Pontocerebellar hypoplasia type 2 (ORPHA:2524, frequent)
- EXOC2 (exocyst complex component 2): neurodevelopmental disorder with dysmorphic facies and cerebellar hypoplasia (OMIM:619306, 1/3)
- TUBB2B (tubulin beta 2B class IIb): complex cortical dysplasia with other brain malformations 7 (OMIM:610031, 5/5)
- PI4K2A (phosphatidylinositol 4-kinase type 2 alpha): neurodevelopmental disorder with hyperkinetic movements, seizures, and structural brain abnormalities (OMIM:620732, 3/3)
- ADCY5 (adenylate cyclase 5): neurodevelopmental disorder with hyperkinetic movements and dyskinesia (OMIM:619651, 1/2)
- TUBB2A (tubulin beta 2A class IIa): complex cortical dysplasia with other brain malformations 5 (OMIM:615763, 1/2)
- FH (fumarate hydratase): fumaric aciduria (OMIM:606812)
- ADGRG1 (adhesion G protein-coupled receptor G1): bilateral frontoparietal polymicrogyria (OMIM:606854); Bilateral frontoparietal polymicrogyria (ORPHA:101070, occasional)
- PPP2CA (protein phosphatase 2 catalytic subunit alpha): Houge-Janssens syndrome 3 (OMIM:618354, 1/16)
- KPNA3 (karyopherin subunit alpha 3): spastic paraplegia 88, autosomal dominant (OMIM:620106, 1/7)
- APC2 (APC regulator of Wnt signaling pathway 2): cortical dysplasia, complex, with other brain malformations 10 (OMIM:618677, 2/12)

Genes in whose patients this phenotype was looked for and not seen (1):
- CIT (citron rho-interacting serine/threonine kinase): microcephaly 17, primary, autosomal recessive (OMIM:617090, 0/5)

Phenotype: Hypoplasia of the brainstem
Underdevelopment of the brainstem.
Identifier: HP:0002365
Synonyms: Brainstem hypoplasia; Hypoplastic brain stem; Hypoplastic brainstem; Small brainstem; Underdeveloped brainstem
Parent terms: is a Aplasia/Hypoplasia of the brainstem
